Organism: Homo sapiens
Source: ChEA3 tissue library, adipose
Content: genes co-expressed with the factor in samples of this tissue

Co-expressed genes (300):
SLC9A3P1, RP11-474C8.3, OR51C4P, CTC-431G16.3, ZNF736P10Y, AC009500.2, TCEA1P1, SIGLEC28P, SSR1P1, MTND3P19, TYRL, PSMC1P13, AK4P6, OR5M3, RP11-300I6.5, RP11-657G5.2, RP11-536C10.21, VN1R71P, AC138647.1, AP003385.2, RP11-109P14.2, KRT8P7, ACE3P, UQCRC2P1, RP11-542E6.3,
SNRPCP14, SSX9P, RP11-81M19.1, RP11-336N8.1, RP11-63K6.5, RCC2P8, RP11-373D7.1, RP11-440D17.1, BRIX1P1, PDLIM1P3, RP5-901A4.4, SAPCD2P2, FGFR3P6, PTH2, DUXAP2, SLC25A6P1, RP11-143N13.3, ARL2BPP8, HAUS8P1, C1QL1P1, NATP, RP11-643N23.1, ZYG11AP1, TSPY20P, COX5BP8,
AC114973.1, AC010468.3, RP11-313I2.13, CDRT15P2, AC106883.1, OR8J2, RP11-656A10.1, RP11-2G1.3, IGLVIV-53, RP11-163O19.11, RP11-529A4.15, RP11-989E6.1, MRPS21P2, RP11-586K12.5, RP11-362M19.1, RP11-811I15.1, IGKV2-23, RP11-293G6__B.8, RP3-377O6.2, RP4-657M3.2, TRAV31, RP11-545G3.2, FTLP13, CTD-2616J11.15, RP3-365I19.2,
RP11-541G7.4, MTCYBP9, LRRC34P2, AC137527.2, RPS28P8, RP11-365P13.6, FAM197Y1P, OR1M4P, RP11-82O2.2, NENFP3, RP13-577H12.3, C2orf69P4, RP11-1J4.1, RP11-552J9.14, AC053503.2, RP11-161P17.2, RP4-608O15.4, RP11-484M3.5, RP11-744J10.2, AC027124.3, RP11-566H16.1, AARS1P1, ABC8-43014700C16.1, AC005042.1, AC006335.10,
AC006499.9, AC007322.3, AC007322.5, AC007742.3, AC008622.1, AC009121.1, LINC03052, AC010086.5, AC010141.8, AC010154.2, AC010518.3, AC011380.1, AC012363.1, AC016734.1, AC017019.1, AC018902.1, AC022210.1, AC026449.1, AC055866.1, AC063956.1, AC063956.2, AC069157.1, AC069499.1, AC073130.2, AC087651.1,
AC091304.1, AC097463.2, AC098784.1, AC104581.1, AC105009.1, AC126407.1, AC127391.3, AF196972.10, AL049872.1, AL133475.1, AL135842.1, AL138751.1, AL158839.1, AL162426.1, AL356135.1, AP000350.7, AP001506.1, AP001888.1, BTG4P1, CDY12P, CDY13P, CDY15P, CDY19P, CDY8P, CH17-184J24.2,
CH17-184J24.3, CH17-184J24.4, CH17-184J24.5, CH17-220P3.1, CH17-220P3.2, CH17-220P3.3, CH17-223I5.1, CH17-223I5.7, CLUHP2, COX6CP8, CR759815.1, CR847794.1, CT476828.1, CT476828.10, CT476828.12, CT476828.13, CT476828.14, CT476828.15, CT476828.16, CT476828.17, CT476828.18, CT476828.19, CT476828.2, CT476828.23, CT476828.24,
CT476828.25, CT476828.3, CT476828.4, CT476828.6, CT476828.7, CT476828.8, CT476828.9, CT47A10, CT47A2, CT47A3, CT47A4, CT47A5, CT47A6, CT47A8, CT47A9, CTA-125H2.3, CTD-2031P19.4, CTD-2057D4.2, CTD-2194M22.1, CTD-2230M5.1, CTD-2526A2.6, CTD-3216D2.4, CU104787.1, DASS-23B5.2, DAZ3,
DEFB105B, DEFB106B, DEFB113, DEFB117, DNAJC19P3, DNM1P30, DUX4L10, DUX4L11, DUX4L12, DUX4L14, DUX4L15, DUX4L21, DBET, FABP5P13, FCF1P9, GNG5P1, GS1-309P15.3, GU182338.2, GU182343.7, GU182353.5, GU182354.3, GU182354.5, GU182355.5, GU182358.3, GU182360.3,
HLA-N, HSFY6P, HSFY7P, HSFY8P, IGHD1-1, IGHD1-14, IGHD1-20, IGHD1-26, IGHD1-7, IGHD1OR15-1A, IGHD1OR15-1B, IGHD2-21, IGHD2OR15-2A, IGHD2OR15-2B, IGHD3-16, IGHD3-22, IGHD4-11, IGHD4-17, IGHD4-23, IGHD4-4, IGHD4OR15-4A, IGHD4OR15-4B, IGHD5-12, IGHD5-18, IGHD5-24,
IGHD5-5, IGHD5OR15-5A, IGHD5OR15-5B, IGHD6-13, IGHD6-19, IGHD6-25, IGHD6-6, IGHD7-27, IGHV1OR16-2, IGHVII-1-1, IGHVII-15-1, IGHVII-26-2, IGHVII-46-1, IGHVII-49-1, IGHVII-53-1, IGHVII-62-1, IGHVII-65-1, IGHVII-67-1, IGHVIII-22-2, IGHVIII-25-1, IGHVIII-26-1, IGHVIII-47-1, IGHVIII-5-1, IGHVIII-5-2, IGHVIII-67-2,
IGHVIII-82, IGHVIV-44-1, IGKV1-22, IGKV1-35, IGKV2-19, IGKV2-38, IGKV2D-19, IGKV2D-36, IGKV3-34, IGLV3-30, IGLV3-31, IGLVI-42, IGLVIV-66-1, IGLVVI-22-1, KB-1582A10.2, KRT18P53, KRTAP19-10P, KRTAP19-11P, KRTAP19-9P, KRTAP20-4, KRTAP9-10P, KRTAP9-11P, KSR1P1, LL22NC03-23C6.15, LL22NC03-84E4.8

Transcription factor: NKX2-8 (NK2 homeobox 8)
